# 3',5'-cyclic-GMP phosphodiesterase activity

Organism: Saccharomyces cerevisiae S288C
Source: Gene Ontology annotations
Aspect: molecular function
Evidence codes: IBA biological aspect of ancestor

Catalysis of the reaction: 3',5'-cyclic GMP + H2O = GMP + H+.

Genes annotated directly (2):
- PDE1 (3',5'-cyclic-nucleotide phosphodiesterase PDE1): enables, IBA
- PDE2 (3',5'-cyclic-nucleotide phosphodiesterase PDE2): enables, IBA

Identifier: GO:0047555
Synonyms: 3',5' cyclic-GMP phosphodiesterase activity; cGMP phosphodiesterase activity; cGMP-specific phosphodiesterase activity; cyclic GMP phosphodiesterase activity; guanosine cyclic 3',5'-phosphate phosphodiesterase activity
Parent terms: is a 3',5'-cyclic-nucleotide phosphodiesterase activity
